precentral gyrus, right, bank of the precentral sulcus
Homo sapiens, Harmonizome dataset Allen Brain Atlas Adult Human Brain Tissue Gene Expression Profiles

Set type: tissue
Association: gene-tissue associations by differential expression of gene across tissues
Measurement: gene expression by microarray

High expression (430):
PGK2, GPR20, CRYGN, C1QTNF4, SH2D1B, LOC100133131, TFRC, GJD4, SLC8A3, GNA15, TRAPPC5, OR2M5, SARS2, ANTKMT, EGFL7, LOC646548, TMEM160, DHX37, MRPS25, FLJ16124, ABCB8, VWA2, CLPB, PTRH2, LINC00545,
TRAPPC9, WNT7A, CCL1, DDT, ATP5F1D, BICDL2, ETV4, THOP1, CCDC9, NDUFS6, KRT5, MRPL14, ZNF7, CENPBD2P, CRYBB1, ANKRD9, MCHR1, OR3A2, TIMM13, GGCX, NANOS3, ASPHD1, SLC33A2, ZNF777, TMUB1,
ESS2, OSTN, HAPSTR1, MRPL55, CHCHD10, USE1, TMEM169, COLEC10, CCDC124, ZBTB45, PSMB3, MAST4, ACOT8, ATP5MJ, BRI3BP, MON1A, LCP2, RRP7BP, GDPGP1, LAIR2, GATB, NDUFA13, VAC14, FAM50A, LINC01521,
ZBTB17, SPDEF, FCRL5, TBC1D7, MICOS13, FREM3, DNAJC11, TNPO2, PIK3CG, C19orf53, MRPL41, LCN1, AGMAT, TRPV3, CD52, LHPP, GNB1L, KCNA2, BET1L, PET100, NUF2, ZNF768, METTL21A, TPGS1, ANAPC15,
ADTRP, ST3GAL1, NDUFS8, EXO1, IP6K1, ERCC1, C2CD4D, BCKDK, SCAND1, INF2, LGALS2, CLIP2, DUXAP10, ASB6, NAA10, EXOSC4, C12orf42, ABCG5, DTL, INAFM1, KHDC1L, TTLL11, CRACR2A, ASGR2, SLC39A3,
NOP16, CIDEA, GADD45GIP1, PSMB6, RPS19BP1, TFPT, ARHGAP25, ITPA, CENPF, NUDT14, GALNT1, MAPK11, WDR55, ASPM, TEX47, BACC1, FIBP, SMYD2, RNF121, TRMT10C, MRPL44, MFSD12, ATRN, SF3B5, CLPSL2,
PLA2G4A, HGS, OXLD1, OR2T5, HMOX2, LAGE3, METAP1, MRPL28, NDUFA11, CTU1, SLC25A52, CCDC167, TECTA, TMEM191C, VSTM1, TUSC2, ATP5MC2, PGAP6, CYP21A2, KCNJ8, CSN1S1, AFG1L, THAP3, ADNP2, COQ7,
ZFYVE1, FDX2, TRMT1, CACNG8, PCARE, ARHGAP26, BOLA2, FAM168A, ZNF41, ADGRA1, SDK1, MOV10L1, LGALS8, NAA38, EHD2, POLRMT, NR1H3, TMOD4, NUDT22, NAXE, NLE1, DGCR6L, LAMTOR4, GLYR1, MRPL49,
RNF208, DGCR6, H2AC1, COMMD4, ARG1, COX5B, HDDC3, PCDHB9, LSM11, DDX51, TEDC1, NBAS, CCL4, DPM1, ZNF628, DMBX1, TOMM6, NDUFB3, GNAQ, ABCC12, C19orf73, TTC22, AURKAIP1, ARL6IP4, RNF123,
CRELD1, TMEM131L, APRT, RHCG, CXCL11, COX8A, LINC00839, CDK1, CEP63, NOSIP, BAD, ZNF425, FETUB, SSH2, LSM10, XYLT1, EIF6, REXO4, NMNAT1, PTPN14, NDUFV3, SKIC2, GRIK3, TEKT5, BBLN,
ARPC2, SOCS2, DOK2, WDR26, HYAL3, LRFN3, IMP4, ATP9A, CYB5R5, ACACA, MFN2, EDC3, POU3F1, B4GALNT3, NDUFB1, BCL2L2, GTPBP6, DNPH1, LOC100130811, ARSB, TRHDE, ARMC5, ADGRG6, PUF60, ZNF358,
FAM110C, ARHGDIG, RPL28, LARS2, GRIN3A, PHOX2A, CRYBB2P1, B9D2, BTBD1, THEMIS, ACTN4, DSCAML1, HBQ1, GRM2, PP12613, VPS25, ANAPC11, ADAP1, NDUFV1, GFRA2, TNNT2, GSG1, BMS1P12, TSR3, ATP5MC1,
FTCD, NTHL1, FEM1B, LOC645166, LOC730098, DUSP7, LYNX1, MAD1L1, AUNIP, MAP2K2, SNF8, KDM7A-DT, GOLGA5, NME2, CCAR2, RNF26, RIPOR1, GATC, ADAMTSL3, ODAD3, MTFP1, CLDN1, MYL6B, POMK, RLN2,
NOS1AP, ZNF771, POMT2, POLDIP2, PRTN3, COL20A1, MALL, GPN2, ARL2, GRHL1, HAGHL, LRCOL1, TMEM223, PUM3, DMAC1, CHMP2A, LENG1, WDR4, HCFC1R1, BSG, SALL3, NLRC4, ASPDH, C8G, MED31,
GNB1, SLC35F1, MED15, IRS2, LRFN2, P2RX6, IGFBP6, LRFN1, CRYBG1, STK16, FBXW9, GOPC, LINC02694, NPHS1, LOC650157, VPS37B, PRR15, NDUFB7, SATB2-AS1, ANGPTL8, WDR74, WDR86-AS1, PGAM5, MFGE8, SPATA33,
GDF1, MRPS12, MEDAG, RPE, TIRAP, B3GAT3, FZR1, ITIH4, PLEKHJ1, TESPA1, TUBA4B, PRKAR1B, MPND, FOCAD, HSPBP1, CLOCK, MTFMT, MRPL37, EPN1, NIP7, NCLN, HCN1, OCEL1, SLCO2A1, JAKMIP3,
COL24A1, OBP2B, VPS39, NLRP4, EXT2, DMRT3, EIF4E2, PLEC, ILDR2, ARL15, ADRA1B, SGTA, TRMT10A, SYNPO2, PHLDB2, MKX, TMEM191A, RABIF, TIGAR, GAMT, SOWAHB, BLOC1S1, RASSF5, SYT7, COPS7B,
NKRF, P2RX5, UQCC3, DCAF12, ARFGAP1

Low expression (1114):
CCL15 LOC389842 LETM2 CIMIP2C EEF1A1P12 OLFML1 GDPD3 KLHDC10 PAQR7 PLIN1 CALCA CR2 ZNF114 TMEM253 HLA-F-AS1 DCLRE1B CLIC6 GABRR3 EIF3H TRIM63 KRTAP11-1 SMCHD1 OR5M9 COL14A1 SPINT3
REM2 GPR15 SFPQ HORMAD2 CHIA PPBP SLC4A5 JPH2 LOC100132062 F9 OR13C4 ADGRF3 PPY2P MYLK3 CST7 KCNMB1 KRTAP19-2 COL6A3 CLCF1 HSPA6 CELA2A LOC728470 PODNL1 IL27 FGF20
EPHA1 OR5A1 SLAMF1 HNRNPA1P12 LINC00479 KCNQ1 PIWIL2 CCDC13 PI3 OR10W1 OR5F1 SLFN11 LMNB2 TTK ODR4 KPLCE SLC22A1 GKN1 SLC22A20P GHSR TPT1P8 IFNA1 SLC4A1 HTR6 NSA2
DNAJC24 H3C11 RUFY3 HCG27 FAT2 RAD17 HNRNPA1L2 ZNG1F THUMPD1 MYF6 KRT3 UCMA NXF5 ZNG1A SEC24B CDX1 PHIP LINC00602 IL9R MICAL2 FAM91A1 NPY4R PABPC3 SSTR5 CENPC
SLC22A31 TTC36 DHX29 MGC70870 SPDYC ADGRG5 HLA-H FUT6 FEN1 CATSPER4 NAP1L1 ZNF407-AS1 HASPIN LOC284648 C7 HNF1A-AS1 FOXB2 SET RIPPLY3 ALOX15 PSMA2 DOLPP1 TPT1 HNF1B OR14C36
UPK2 SMARCAD1 PRSS33 UNK TSPAN32 RBM3 OR4A15 GIPC3 ASB15 TRIM4 TREML1 GIMAP6 ACTRT1 LILRB2 PSORS1C2 PCMTD1 GRB7 PRODH2 HLA-G OR5B21 TFAMP1 HMGB1 POU4F1 CASP8 FCER1G
AKR1B10P1 CATIP SLC36A3 NOD2 RHOD TMEM252 ZNF274 SPDYE2 ALKBH5 LINC01588 HOXA7 ANP32E IL36A HERC2P4 NFRKB UBD PIK3R6 HDHD3 ZBTB9 SLC5A2 SART3 TMPRSS2 TNMD ST6GALNAC2 CNKSR1
RBM39 SP100 PDCD4 EIF2S3 OR4C15 MMP7 FBXL21P RNF185 LTB4R RNF207 TMCO1 MSR1 HOXB4 CISH TNS2 LY9 CTAGE9 IFT74 ZNF99 DEFB118 SETD5 HNF1A EIF3M DNAJC9 LHB
GOLGA2P11 CCDC81 CD1B SRSF6 LOC100128288 KLHL33 SYCE2 KRTAP10-7 ACE LTBR LYZL1 ANKRD40CL ATP8B3 CST2 TAS2R39 MARVELD1 ZSWIM5 ACP7 MMP19 RGS22 HIF1A SPACA1 SOCS3 SENP6 NBPF1
HS3ST3A1 ADAR TPT1-AS1 OR2T1 CTBP1-DT HMGB4 CCDC174 M6PR NPR1 SON PDCD4-AS1 SMCR5 GATA6 TTC17 KRTAP23-1 PLEK TFF2 UCN3 MYL4 FCRL2 TBX10 LRRC37A16P RPL24 SIX3 CD3E
KCNE1 GNRHR DDX24 LOC284926 ACP3 PLOD1 TXNDC12 HMX2 ZNF263 BARHL1 KRTAP1-3 KAAG1 PATL2 RAET1K MUC12 CEACAM1 CA3 NXNL2 PSMC5 RAB33B BRD7P3 JUND SLC52A1 C16orf90 CCIN
SOS2 HNRNPK ZAN RWDD4 SCN11A EFCAB12 EIF4BP3 MED29 EPB41L4A-AS2 PRRC2C PTGDR MIR4453HG MACC1 SUOX SNIP1 OR10H2 GPR45 MAB21L3 SPPL2C DIRC1 TMEM114 SLC24A5 MGA CBLN3 HMGB1P16
OR6V1 PHF1 DHX40 NEU2 MAB21L2 IRX6 SPRR1B DNAI1 GLO1 SLCO6A1 ZFP90 IYD SLC34A2 CXCR2P1 MC5R CSNK1A1L CASP2 AOC1 PCK1 ARHGAP27 AURKB ANGPT4 DARS2 ZNF479 CCPG1
ZNF22 KLHL41 GPX8 ISCA1 GSC2 CLRN2 ZC2HC1A LRRC52 CEP120 TPT1P4 TASOR2 OR2C1 IL22RA2 LMO7DN GOLGA8EP SPRR3 S100A3 OR2T33 TSSK3 COPB1 PHC1 OR10G2 VPREB1 MRGPRD SNRPC
KRTAP10-5 DUT ASB16-AS1 ABI3 GRIN3B OR4K2 ITIH2 P2RX4 PCGF2 SLC36A2 TMEM209 RNF222 ANKRD36B C22orf15 ZNF431 BPIFB3 HERC3 PPP1R2 CETN3 SBDS CAPN10 LOC554207 PIGV PALD1 KRABD1
ZNG1E OR5AP2 LPXN SLC1A7 OR4C12 OR14A16 SIGLEC6 MAGEA10 TSPAN11 NAA40 ZNF812P DLK1 SLAIN2 TXLNG LGR4 CRCT1 OR11H4 PCMTD2 ADAMTSL4 GCK TOPORS DNAAF5 CLDN18 NBPF22P N4BP2
LINC02381 FERMT3 PTF1A C20orf173 SYK MLLT1 DEFB128 THSD7A C11ORF48 KRT85 GAB3 B3GNT8 RFPL4A POTEI TRA2A PGM3 ADGRD2 TNK1 IQCF2 WDR5B ZNF732 OBSCN-AS1 OR2T12 EP400P1 THAP5
NOP56P2 WNT3A BLZF1 KCNE2 MAP3K2 RASSF10 SNRNP48 CD209 SBSPON RNF32 SEMA4B OPN1LW HOXB6 DACT2 RBPJL SLC27A3 RARG ACP5 LOC100128416 PTGFR HLA-DPA1 STRA6 BET1 PIP GPR15LG
LCE2A OR10P1 DDX5 EEF1A1P9 IDH1 PAX4 DMRT1 CCDC196 TAS2R45 HMGN1 C3orf38 PLA2G4E C11orf16 LINC02249 ICMT ZNF799 FLJ37201 ZNF747 LOC100506282 BIRC2 LRIT2 TGIF2LY LBX2-AS1 AFDN-DT IFNL2
MAGEA12 CHRNG ZNHIT6 COX8C LOC643387 TOGARAM2 NCAPD3 LOC392196 RASSF9 LOC649330 TMEM151B CACHD1 IGF2-AS USP16 NIBAN3 GJA8 KRTAP10-11 RHBDF2 TUT1 OTC FLJ11292 SLC9A5 OR6X1 GLYAT C9orf152
SSU72P1 NACA4P C18orf15 H2AB1 CLDN22 JCHAIN ARFIP1 CFAP65 SHANK2-AS3 LOC647030 CD19 CASP14 SLC22A7 PXN OSBPL11 ATXN7 GOLGA4 SPESP1 PSMB11 ZACN ZNF726 KRT4 NUB1 KRTAP10-8 CD300LB
RUNX3 FHIP1A MGP RAB27A LOC100131510 ABO SNX5 GPR152 LOC148709 OR10H1 NUDT17 UBOX5 EME2 NR6A1 NACAD SPEM1 AMBP ASB9 SRP54 LOC150776 RPL17P50 ROR1 TLR10 F2RL2 HMCN1
WHAMM PVRIG HDAC2 DGLUCY TRIM42 STX11 KRTAP22-1 RAG1 ITGB2 ARIH2 EIF5B STK38 GPR148 NBDY CERS5 ZNF28 BTF3 MRPS35 BMP5 RAB4A TFG NEK1 POM121L12 COL8A2 CCDC178
SLC71A2 CUBN WBP4 STMND1 WFS1 TRIM61 CYP2C18 HMGB3P24 ATP5PB CTAGE10P WFDC21P ZNF76 BARX1 PIWIL4 CEP85 VAMP4 SRP9 P4HB KRTAP19-7 NRG4 SMG1 HLA-K BEND7 C4BPA FAT4
TAS2R9 CFAP298 ACTL7A KCNH2 SEL1L HLTF UBE2G2 FGF23 CAMP NUCB2 SETSIP DSTNP3 UHRF1 CLDN14 WFDC8 XKR8 PITX2 OR6N1 PRIMPOL SLC5A12 ZNF733P FLJ43681 PDIA3P1 RPL3L TGM7
RBM25 B3GNT5 ZNF730 CLUL1 SSB NEK9 LTA PBOV1 SCGB1C1 GSTCD SNRPF KRTAP5-7 ITIH1 TPRX1 YIPF6 TAAR5 ZNF134 KRTAP21-2 LOC730110 HLA-DRB1 GLIDR LOC732272 CDKN2AIP CTTN SNRPCP2
FLJ13224 OTOF TMEM192 SLC39A5 ORC3 LOC646999 CAND1 LOC646050 CLEC7A OR2L2 TRDN ACBD3 NHSL2 UMOD SLC2A11 FBXL14 C5orf46 USP47 GPR31 DHX15 FGFBP1 HNRNPCL1 ZNF962P CCT5 NAP1L4
NANOGP1 LINC00261 RBM8A CNBP SRP72 ASCL5 RNPS1 PPIL1 NID1 PLSCR5 TASOR NUDT19 TTC4 RANBP3 HLA-DRA TRABD2B RNF187 MFAP4 WDR97 OR1D2 MS4A6A KRT38 ROCK1 C18orf32 C10orf67
CIDEB FCRL6 PTCD3 MMP21 SLC10A1 ZNF367 TBC1D3F SOX30 LINC00687 C10orf62 OR8H2 SLC10A5 FAM24A PBRM1 RCE1 MMP9 NUDT12 CPA4 FRA10AC1 C15orf62 RNASE6 IGF2R OR10A2 LEKR1 ZNF254
ARF6 DEFA3 ZSCAN21 C1QTNF9B LOC440570 RIOK1 TMEM82 ZNF362 SOAT2 BTBD18 ITM2B APCS WBP11P1 TRPV6 SMIM20 ARID4B KIAA1143 SMG1P2 ZNF626 CSH1 RPS23 KRTAP9-4 LAMC2 CELA3A MYH15
ADH4 CPA3 POMT1 SLC29A2 USP6 KCNK17 TAAR8 CSHL1 ZNF56P DERL3 TMEM272 PATJ LRRC10 PRSS36 WNT2B THRAP3 TRGV5 ESPN ARF4 KLK3 ULBP1 TTC16 CCL24 CHAT HPX-2
GORASP1 TMED10P1 USP53 PLA2G4D PROKR1 RCOR3 H3C12 EEF1AKMT3 APBA3 TMEM278 DPRX LOC439933 KRTAP10-1 HCCAT5 LOC441204 CD14 F11R OR6M1 LOC646938 STYXL2 LTBP3 SLC25A2 SIRPD KRTAP21-1 HECTD3
ZNF117 OR2H1 MLNR DSCR10 RNF166 ZNF295-AS1 HNRNPKP3 ZNF142 OSBPL2 BTN2A1 ZNF675 DCAF8L1 DCANP1 FBXL22 CROCCP2 TRMT5 BCL2L15 ATP13A5 LOC100130357 SNX2 RAB18 ZBTB49 NHLRC2 CXCL5 STGC3
MCM3 FHIP2B FLNA EOMES FSD2 VPS26A ZNF322P1 OR2H2 SIGLEC15 CPA5 DEFB135 PSME2 SMARCB1 ARVCF CD163 NDST4 TPM3P9 EEF1A1 MED23 CKM HOXB3 ASB16 KIF20A PRO2012 TTC24
CASS4 PRSS58 EXOC3L2 LYVE1 RASL12 KPRP RBAK SYVN1 KRTAP9-2 ZCCHC7 ATOSA HNRNPF SPANXA2-OT1 ZNF430 HLA-J EFCAB3 ADAM29 KIRREL1 BATF OR6C65 GPR119 HELLS PTPN7 WDR93 C11orf42
OR7C2 MTERF2 FBXO43 COL27A1 PPP1CC LOC100288788 ARB2A VSIG10L MCMBP LPAR2 TPT1P9 QSOX2 VWA7 RBMY1A3P SCP2D1-AS1 FFAR4 SLC23A3 TNFRSF10A PIGS GOLGA8O STAC3 ALPG ESM1 SETP10 OR2G6
NIPSNAP2 TRIM8 S100A9 CGB5 UTS2 PRR23B RBM12B-AS1 GLTPD2 ODF4 ZNF791 RPL6 MYMK LILRP2 NFKB2 TBC1D3P5 AURKC BCKDHB POT1 LRCH4 RERE GLB1 CYP2U1 HNRNPU RNF113B OR11A1
CREBL2 RAP1B FFAR2 FAM199X DCDC2B JADE3 CROCCP3 PMPCB ATP2A3 WEE2-AS1 SCML1 TARM1 EIF2AK3 MS4A4A PROP1 FAM53C FAM181A NR0B2 DDX11L2 F2 ARFGAP3 KCNK7 C21orf58 C19orf44 IER3
ADAM33 SNAPC3 HOXC4 ZNF43 ZNF660 PRSS30P CTSE OR7E5P WFDC3 ASIP OR9A2 MAP4K1 ZC4H2 ABCA10 MUC5AC SMARCD2 RSU1 KRTAP19-1 GOLGA8CP E2F5 LCE3E ACTG1P4 PCNX4 FLJ38576 ABCA5
EZHIP SEC22B TTC31 CYP17A1 KRTDAP ZNF714 KCNRG DNAJA3 TMEM230 XIAP AIDA CWF19L1 CSDE1 XRN1 PRPS1L1 ASB18 IP6K2 ST13P2 BTG1 ZNF2 H3-4 HTR1B ASF1B SPOCK2 CALB2
KRTAP3-1 HNRNPA1 DFFB OLIG3 KRTAP10-3 OR6Q1 KRTAP20-3 SOCS6 AQR PPFIA1 SLC39A6 TMC4 KRTAP4-12 TSKS MSL3B MAGEA8 CCZ1 INO80 BCLAF3 LENG9 CCL18 ACO1 MAJIN DCT ANP32CP
ADAMDEC1 ARAP3 AXL GGTLC2 ST13 FLYWCH2 KRTAP10-2 CEP112 WT1-AS GKAP1 COPZ1 DIABLO HRH4 WBP1L LOC100132644 DKKL1 TERF2IP MAPT-AS1 LMX1B SLC18A1 HSPE1P7 KRTAP6-3 CCDC177 LIPI RARA
HNRNPAB MAPK6 CFAP97 SPRR2C HIPK1 IRF5 NOP58 LOC100129917 ARHGAP5 ZNF665 SELE CDH16 CTDP1 LOC442293 CILP HCAR1 RNF114 SH3TC1 CCT6A2P GREB1L PHKG1 XPO6 LRRC41 LOC100288560 OR52N2
NXT1 POLR2B CDH15 ABRAXAS1 CMTM2 TFPI2 DENND4B SSTR4 PAK2 LOC339059 OR5C1 SEMG1 MCOLN3 CLEC10A PCDHGB8P MCCD1 HPS4 NPW TCAM1P C20orf141 HLA-DPB1 PPIL4 MYCN NPM1 MMP11
ZNF85 MGC27345 ERAS RBBP4P1 INHBC KCNE3 LILRB3 HLA-DPB2 ASB4 SPATA31E1 RPL13AP3 ARPC3P3 FRG2C TOP1P2
